Organism: Arabidopsis thaliana
Source: Gene Ontology annotations
Aspect: biological process
Evidence codes: IDA direct assay; IEP expression pattern; IMP mutant phenotype

Genes annotated directly (14):
- IAA29 (indole-3-acetic acid inducible 29): acts upstream of or within, IEP PMID:32179629
- YUC9 (YUCCA 9): acts upstream of or within, IEP PMID:32179629 | involved in, IEP PMID:39117340
- NOXY2 (uncharacterized protein): involved in, IEP PMID:23370715; IMP PMID:23370715
- EXPA8 (expansin A8): acts upstream of or within, IEP PMID:32179629
- LHCB3 (light-harvesting chlorophyll B-binding protein 3): involved in, IEP PMID:26802342
- AAT1 (amino acid transporter 1): involved in, IDA PMID:41326373; IEP PMID:41326373
- MS2: involved in, IEP PMID:25348600
- CAT5 (cationic amino acid transporter 5): involved in, IDA PMID:41326373; IEP PMID:41326373; IMP PMID:41326373
- CCD8 (carotenoid cleavage dioxygenase 8): involved in, IEP PMID:39117340
- GCN2 (protein kinase family protein): acts upstream of or within, IMP PMID:25603772
- KIN10 (SNF1 kinase homolog 10): involved in, IEP PMID:17671505
- GSTU26 (glutathione S-transferase tau 26): acts upstream of or within, IEP PMID:16538523
- CCD7 (carotenoid cleavage dioxygenase 7): involved in, IEP PMID:39117340
- CAT4 (cationic amino acid transporter 4): involved in, IDA PMID:41326373; IEP PMID:41326373

GO term: response to herbicide
Any process that results in a change in state or activity of a cell or an organism (in terms of movement, secretion, enzyme production, gene expression, etc.) as a result of a herbicide stimulus. Herbicides are chemicals used to kill or control the growth of plants.
Identifier: GO:0009635
Parent terms: is a response to stress; is a response to toxic substance
